Organism: Caenorhabditis elegans
Source: Alliance of Genome Resources disease annotations
Evidence codes: IEA electronic annotation; ISO sequence orthology

Associated genes (1):
- Y71G12B.10 (hydroxymethylglutaryl-CoA lyase): implicated via orthology, IEA based on HMGCL (Hsa) | implicated, ISO PMID:26906059

Disease: 3-hydroxy-3-methylglutaryl-CoA lyase deficiency
An amino acid metabolic disorder characterized by metabolic acidosis without ketonuria, hypoglycemia, and a characteristic pattern of elevated urinary organic acid metabolites, including 3-hydroxy-3-methylglutaric, 3-methylglutaric, and 3-hydroxyisovaleric acids that has material basis in homozygous or compound heterozygous mutation in the HMGCL gene on chromosome 1p36.11.
Identifier: DOID:0070541
Synonyms: 3-hydroxy 3-methyl glutaric aciduria; 3-hydroxy-3-methylglutaric aciduria; 3-hydroxy-3-methylglutaryl-coenzyme A lyase deficiency; 3-hydroxyl 3-methyl glutaric aciduria; deficiency of hydroxymethylglutaryl-CoA lyase; HMGCLD
Parent terms: is a autosomal recessive disease; is a amino acid metabolic disorder
